ZNF12 (Homo sapiens): relations recorded in curated interaction databases

ZNF12 interacts with APEX1 (BioGRID) [PMID 28986522]; CARD10 (IntAct/BioGRID) [PMID 32296183]; CUL3 (BioGRID) [PMID 35563538]; DCLK3 (IntAct) [PMID 29534157]; H3-3A (BioGRID) [PMID 36089195]; H3-3B (BioGRID) [PMID 36089195]; H3C1 (BioGRID) [PMID 36089195]; H3C10 (BioGRID) [PMID 36089195]; H3C11 (BioGRID) [PMID 36089195]; H3C12 (BioGRID) [PMID 36089195]; H3C2 (BioGRID) [PMID 36089195]; H3C3 (BioGRID) [PMID 36089195]; H3C4 (BioGRID) [PMID 36089195]; H3C6 (BioGRID) [PMID 36089195]; H3C7 (BioGRID) [PMID 36089195]; H3C8 (BioGRID) [PMID 36089195]; HEXIM1 (BioGRID) [PMID 29845934]; HNF4A (BIND) [PMID 14988562]; LTBP2 (BioGRID) [PMID 33961781]; MCC (IntAct/BioGRID) [PMID 32296183]; MDFI (IntAct/BioGRID) [PMID 32296183]; NDEL1 (IntAct/BioGRID) [PMID 32296183]; OBSL1 (BioGRID) [PMID 31343991]; RNF4 (BioGRID) [PMID 29180619]; STX1A (IntAct/BioGRID) [PMID 32296183].
ZNF12 interacts with TRIM28 (BioGRID) [PMID 33961781]; VIRMA (BioGRID) [PMID 29507755]; YJU2B (BioGRID) [PMID 33961781].